upregulated genes in licensing human MSCs
Homo sapiens, Enrichr library Enrichr Users Contributed Lists 2020

Set type: gene lists contributed by users
Resource: https://maayanlab.cloud/Enrichr

Genes (394):
A4GALT, ABI3BP, ACP2, ADAR, ADGRE2, ADGRE5, ADM, ADPGK, AIM2, AKR1B1, ALKBH1, AMPD3, ANPEP, APH1B, APOBEC3B, APOBEC3D, APOBEC3F, APOBEC3G, APOBEC3H, APOL1, APOL2, APOL3, APOL4, APOL6, ART3,
ATF3, ATG101, ATG13, ATG7, ATP6V1B2, B2M, B4GALT5, BATF3, BCKDHA, BCL6, BDKRB1, BDKRB2, BIRC3, BRCA1, BST2, BTG1, BTN2A1, BTN2A2, BTN2A3P, C1R, C1S, C2, C3, C4A, C4B,
C4B_2, CA12, CASP4, CASP5, CASP7, CCDC68, CCL5, CCL7, CCL8, CD38, CD40, CD47, CD82, CD83, CDC25B, CDC42EP2, CDC42EP4, CDCP1, CEACAM1, CEACAM5, CEACAM6, CEACAM7, CEBPB, CFB, CFLAR,
CHMP5, CKS2, CLDN7, CLIP2, CLU, CNBP, CNDP2, CNIH4, COLEC12, CRISPLD2, CSF1, CSRNP2, CTNNBL1, CTSC, CTSL, CTSO, CTSS, CTSV, CX3CL1, CXCL1, CXCL10, CXCL11, CXCL2, CXCL3, CXCL5,
CXCL6, CXCL9, CYLD, DCN, DCP1A, DDX24, DENND1A, DENND5A, DHX58, DOCK4, DPP4, DUSP5, EBI3, EDEM2, EDN1, EDNRA, EIF2AK2, ELMO2, ERO1A, FGF5, FGFR1, FLT3LG, FOSL1, FST, FTH1,
GABARAPL1, GABARAPL3, GBP1, GBP2, GBP3, GCA, GCH1, GLRX, GLUL, GMPR, GNG11, GNS, GOLM1, GPD2, GPRC5B, GRAMD1B, GSDMD, GSTK1, GSTO1, GTPBP1, GYPC, HCK, HERC6, HGF, HINFP,
HLA-DMA, HLA-DMB, HLA-DOB, HLX, HOXB2, HSD11B1, HTATIP2, ICAM1, IDO1, IDS, IFI27, IFI27L1, IFI27L2, IFI35, IFI44, IFI44L, IFIH1, IFIT1, IFIT1B, IFIT2, IFIT3, IFITM1, IFITM2, IFITM3, IKBKE,
IL15, IL15RA, IL33, IL7R, IRF1, IRF2, IRF3, IRF9, ISG15, ISG20, ITGB8, JUN, JUND, KCNJ15, KCNJ2, KCTD14, KIF4A, KIF4B, KLF6, KYNU, LAP3, LGALS3BP, LIPG, LMO4, LY6E,
LYN, MAP3K5, MBD5, MDK, MICA, MICB, MKRN1, MKRN4P, MMD, MME, MORC3, MR1, MT1X, MT2A, MUC1, MX1, MX2, MYD88, N4BP1, N4BP2L1, NAB1, NAMPT, NBN, NDUFA9, NECAP2,
NFE2L3, NFKB1, NFKB2, NFKBIA, NFKBIE, NR1H2, OAS1, OAS2, OAS3, OASL, OGFR, OGFRL1, OPTN, P2RX4, P3H2, PARP11, PARP12, PARP6, PDGFRA, PELI1, PHF1, PHF11, PHLDA1, PI4K2A, PIK3R3,
PIM1, PLA1A, PLA2G4A, PLSCR1, PMAIP1, PML, PPIF, PPP1R15A, PRDM1, PRKCD, PRRX1, PSEN2, PSG1, PSG3, PSG4, PSG6, PSG7, PSG8, PSG9, PSMB10, PSMB8, PSMB9, PSME1, PTGES, PTPN2,
PTTG1, PTTG2, PTTG3P, QSOX1, RAB20, RAB31, RAB8B, RAC2, RANGAP1, RARRES1, RARRES2, RBCK1, RBM47, RELA, RELB, RFX5, RHBDF2, RIOK3, RIPK2, RND3, RNF114, RNF19B, RNF24, RPS6KA5, RRAD,
RRAGC, RSAD2, RTP4, SAMHD1, SAT1, SCARB2, SCPEP1, SECTM1, SEMA3F, SERPINB1, SERPING1, SGCB, SIX1, SLAMF8, SLC12A7, SLC15A3, SLC25A22, SLC25A28, SLC31A2, SLC35D2, SLC35G2, SLC39A8, SLC50A1, SLC5A3, SLFN12,
SLFN12L, SNX10, SOCS1, SOCS3, SP100, SP110, SQSTM1, ST6GALNAC2, STAP2, STAT1, STAT4, STAT5A, STK10, STK24, STOM, TAB2, TAP1, TAP2, TAPBP, TAPBPL, TBC1D9, TDRD7, TESK2, TFPI2, TGFA,
TGIF1, TLR2, TMEM140, TMEM51, TMEM62, TMUB2, TMX1, TNC, TNFAIP2, TNFAIP3, TNFRSF14, TNFRSF1B, TNFSF10, TNIP1, TOP1, TPGS2, TRAF3IP2, TRAFD1, TRIB1, TRIM14, TRIM21, TRIM26, TRIM38, TRPA1, TYMP,
UBE2L6, UBR2, UGCG, UPP1, USP18, USP41P, UXS1, VAMP5, VEGFC, VRK2, VRK3, WBP2, WDR45, WDR48, WTAP, ZEB2, ZNF267, ZNF672, ZPR1
